microRNA set: CCCAUGG
Species: Gallus gallus
Database: miEAA, miRBase Seed family mature

microRNAs (1):
gga-miR-146a-3p
